Non-small cell lung cancer
Rattus norvegicus, miEAA, KEGG mature

microRNAs (29):
- rno-miR-30a-5p
- rno-miR-499-5p
- rno-miR-17-5p
- rno-miR-27b-3p
- rno-miR-338-3p
- rno-miR-129-5p
- rno-miR-212-3p
- rno-miR-322-5p
- rno-miR-16-5p
- rno-miR-290
- rno-miR-93-5p
- rno-miR-30c-5p
- rno-let-7a-5p
- rno-miR-34a-5p
- rno-miR-98-5p
- rno-miR-30c-1-3p
- rno-miR-19b-3p
- rno-miR-29a-3p
- rno-miR-26b-5p
- rno-miR-181a-5p
- rno-miR-133a-3p
- rno-miR-384-5p
- rno-miR-106b-5p
- rno-miR-1-3p
- rno-miR-363-3p
- rno-miR-132-3p
- rno-miR-30b-5p
- rno-miR-124-3p
- rno-miR-27a-3p
